Organism: Danio rerio
Source: Gene Ontology annotations
Aspect: cellular component
Evidence codes: IBA biological aspect of ancestor; IEA electronic annotation

Genes annotated directly (1):
- dysf (dysferlin, limb girdle muscular dystrophy 2B (autosomal recessive)): is active in, IBA

Genes annotated directly: located in, IEA (8):
- ank2a (ankyrin 2a, neuronal)
- ank2b (ankyrin 2b, neuronal)
- ank3a (ankyrin 3a)
- ank3b (ankyrin 3b)
- bin1a (bridging integrator 1a)
- cacna1c (calcium voltage-gated channel subunit alpha1 C)
- stac3 (SH3 and cysteine rich domain 3)
- stbd1 (starch binding domain 1)

Further genes annotated to more specific terms (2):
cacng1b, cacng6b

GO term: T-tubule
Invagination of the plasma membrane of a muscle cell that extends inward from the cell surface around each myofibril. The ends of T-tubules make contact with the sarcoplasmic reticulum membrane.
Identifier: GO:0030315
Synonyms: transverse tubule
Parent terms: is a cellular anatomical structure; part of sarcolemma
Child terms with annotated genes: L-type voltage-gated calcium channel complex (2)
